# AGCAGCA

Organism: Mus musculus
Source: miEAA, miRBase Seed family mature

microRNAs (11):
mmu-miR-195a-5p, mmu-miR-195b, mmu-miR-15b-5p, mmu-miR-6342, mmu-miR-1907, mmu-miR-322-5p, mmu-miR-15a-5p, mmu-miR-6353, mmu-miR-16-5p, mmu-miR-6419, mmu-miR-497a-5p
